mitotic cytokinesis (GO:0000281)
Saccharomyces cerevisiae, YeastEnrichr library GO Biological Process 2018

Set type: genes annotated to a Gene Ontology biological process

Genes (44):
BCH1, CDC3, INN1, ELM1, STE20, CDC11, HKR1, HOF1, DBF20, BUD20, SPR28, PKC1, BUD25, BUD16, BUD7, BUD32, TPM2, SPR3, CDC12, BUD9, RTS1, RAX1, CHS6, DMA1, SHS1,
RSR1, BUD23, DMA2, AFI1, RHO1, RAX2, CDC24, BUD17, BUD8, CDC10, BUD13, CDC15, BCH2, THP1, VHS2, MSB2, BUD31, ARF3, CHS5
